SH3D21 (Homo sapiens): relations recorded in MSigDB transcription factor motif sets

SH3D21 has its expression controlled by FOXO4; JUN; KLF12; LEF1; MEIS1; PBX1; SP1; SRY; TCF3; ZEB1.